Organism: Homo sapiens
Source: Harmonizome dataset Pathway Commons Protein-Protein Interactions
Set type: interacting protein
Association: protein-protein associations from low-throughput or high-throughput protein-protein interaction data
Measurement: association by data aggregation

Genes (989):
ACOT13 SLC25A11 ALDH1B1 PSMD2 RPL8 MACF1 PSMB5 GET3 ITGA4 ITGA5 PABPC1 PCNA KPNA2 USP39 LARS1 TPM3 TFRC NPM1 CAD RAB1A SNRPA EIF4G2 FBL TMPO PCM1
UBE2N RPL29 RARS1 RPL28 HNRNPA0 FKBP4 RPLP0 TXN MCM3 RPS9 ATP6V1A NUP210 DIMT1 RAB7A UBL5 HBA2 ERLIN2 CLIC1 LSM12 CPSF7 OLA1 TKFC PIK3R2 PRPF3 PFKL
CCT8 KNSTRN NUP155 CSNK1A1 ACP1 CHCHD3 SYNGR2 CAPN1 STMN1 DARS1 CHMP5 EZR RFC4 PGK1 PTPN13 RPL38 GANAB MUC13 YWHAH RPS27 STXBP3 RPL19 MYH14 ARHGEF10L EIF3K
KRT19 BYSL NTPCR ATP6V1B2 PNP HEATR1 AXIN1 YWHAG RBM3 GAR1 CDK1 MYL4 RAB5C NCAPG MYBBP1A IGF2R MYO1A NAA38 CLTB SLC2A1 SDHB H2BC13 RPL12 PKM LGALS4
SNRPD1 PPA1 MYL12B CHMP4B HEXA ENO1 MX1 UBQLN2 BPNT1 RCC2 FN1 FARSB RACK1 U2AF2 APRT CCT6A C11ORF48 MAP4 DNAJA2 HNRNPK STIP1 HNRNPH1 PPP1CB UBE2L3 AGFG1
PRDX2 STOM RPL23A CCAR1 RAP1B KRT8 YWHAE RAB11A AKR1C1 FERMT2 NAA15 ACACA RAB15 RABEP1 MCM7 H2AZ2 RAC1 SEPTIN9 LGALS1 RPS4X MYH9 RBM4 RPL35 NUP214 GDI2
ARHGEF1 EDC4 DBN1 PDLIM5 YTHDF2 TRAP1 SEC23B AP3S1 CST4 CHMP2A EIF2S3 SRP68 STRAP RPS8 MYC CBL MAX SF3B1 GOLGA7 NACA VPS35 DLD ACTN1 GSK3B SET
TRIM28 ITSN2 INPPL1 BUB3 PSMC5 ATP5F1B PDHB LRRC59 ALDOA PMVK HMMR RPS25 HSD17B10 LYPLA1 XPO1 HBG1 FCSK CNN2 EPB41 LCP1 ZMYM2 GTPBP4 BROX SACK1D HBE1
RPS19 ATXN2L KRAS STRN MCM2 MRPL43 ZWILCH SSBP1 PSMB1 PSME3 FSCN1 HDAC1 SYNCRIP TATDN1 FUS RUVBL2 DDX42 RAB10 PFKP HLA-A TCP1 NHP2 ACTC1 LAMP1 ABCE1
PCMT1 RPL21 TFAM XPOT PRMT1 VAMP8 RPL4 KRT18 CCT2 EPS15 SCAP GAPDH SDCBP AKR7A2 ASNS MAPK1 CTNNA1 CCM2 LDHA HSP90AA1 HSPE1 RAB35 TOMM34 PSMA7 UPF1
EIF3M GSTP1 BOLA2 VCP G6PD ZNF609 KPNB1 MYL12A ETF1 STK24 CBX3 SPAG5 ADAMTSL4 CFL1 WASHC4 DNM1L IFFO2 PIP MRPL13 VDAC2 DDX1 PRPS2 PSMA2 MRPS6 DTYMK
TTLL12 RPL5 DYNC2I2 EEF2 YBX1 ANKRD17 TBC1D15 EML3 AP2M1 SEPTIN2 PPIA CTSH YWHAZ DDX39B ELAVL1 FDFT1 KRT9 STX3 RPL7 CORO1B IFRD1 EIF4E DCAF7 KLC1 HSP90AB1
ZYX CYFIP1 TRPS1 ARPC4 LRPPRC WDR36 BLVRB HP1BP3 SNRPA1 IARS1 WNK1 ARB2A ARL2 ST13 PTGES2 LPCAT2 COBLL1 IPO4 SF1 COPA FLNB CKAP5 XPO5 RPSA DAB2
APOE SND1 ILK H2BC12L LASP1 SDHA PSMD9 SSRP1 ANXA2 EIF3L HNRNPR GALK1 H1-4 LDHB SLC1A5 DNAJB1 FBXO30 CAPZA1 KIDINS220 USO1 CDCP1 GP1BB CPSF6 PRPF4 KRT6A
KANK1 PHF5A SAR1B GALE PSMD11 SIKE1 SETD3 UBQLN1 ACTG1 ESD FEN1 TK1 SEC22B EPS15L1 HSPB1 ARF5 EMG1 PLCB3 H2AC1 RPS21 HDAC2 UBE2NL LMNB1 EFTUD2 AGGF1
RPLP2 FGFR1OP2 IPO7 ATP5ME PPID PLAA AP3D1 HK1 MDN1 PGAM5 MORC3 KRT31 SEPTIN7 HEXB NAPG IQGAP2 ARPC3 PCBP2 MSI2 MIF PPP2CB MOB4 PRKAR2A AK2 NSUN2
RPL11 COPE HBG2 IGHG1 ERLIN1 KARS1 COMT PPL RAB14 STON2 ATP6V1E1 CTTNBP2 SLMAP LRBA CAND1 AFDN VTA1 GNAI3 COPZ1 TIAL1 ALYREF ATP6V1C1 RBMX RPS10 PSMC6
AP2S1 NONO BAG6 RAP2B NAPA PDHA1 RCOR1 CYCS H1-5 TAOK1 TARS1 RSU1 RPL18 STRN4 SRP9 FASN TLK1 PRDX3 SUB1 STAT5B CNBP NUP93 ATP1A1 HSPA1B EIF4G1
EIF3E NCBP1 UBC TOP2A SMAP2 TALDO1 VCL PITPNB RPS5 ITGA3 VARS1 USP15 SMARCA5 KDM1A CCT3 HNRNPA2B1 RPL7A CSE1L HNRNPAB HSPA9 NECAP2 MRTO4 HSPD1 HIP1R HNRNPA1
RAN PSMB6 PES1 ARF6 PFAS CHD4 RHOB CCT4 PAFAH1B2 RPS24 PRKDC HNRNPM RAVER1 PSMB2 AARS1 CREB3L2 CAPZA2 SRI YARS1 CAPNS1 PELP1 CIRBP PPP2R1A GTF2B LARP1
GLCCI1 SRP72 H4C6 ACTN4 KRT2 PSMA4 PPIH TIA1 ATP1B3 ATP5F1A PHB2 DDX21 HNRNPC PTGES3 DAZAP1 PRMT5 MBNL1 POLR1C CSTA EPB41L1 GOLGA2 SAR1A CCT7 UBE2M RAB5B
CCT5 RPL3 PPIL1 SRP14 PDCD6IP ATP5PO CPNE1 RPS16 ZMYM4 RPS3 DYNC1I2 MAPRE1 CDC42 MDH2 DDX6 SGTA MOGS RAC2 PUF60 DIAPH1 NQO1 PIGR MYL6B PTPN23 HMGB1
DYNLRB1 CLTA GNB1L IWS1 MYH10 KANK2 PRPF19 NDUFA5 EIF6 PTBP1 EIF3I SNRPD2 DNAJC7 TUFM XRCC5 MACROD1 MYO18A SLC25A1 SFPQ HNRNPDL FLOT2 GNB1 EIF3F RPS2 HSPG2
KHDRBS1 YWHAQ RAB12 SLC7A1 NAT10 ACTBL2 HADHA EBNA1BP2 LTF SIPA1 MTPAP STRIP1 DYNLL2 DYNC1LI1 FLNA TYMS TARDBP NUP205 PYCR1 MCM4 CACYBP RPL26 S100A8 PCBP1 SNRPB
RPS20 SEC24C RPL10A DNMT1 SNX2 SLC3A2 KIF5B DDX3X ARAP1 NARS1 PTTG1IP VPS26A EIF4H RCC1 HNRNPL PARP1 ARCN1 VCAM1 STRIP2 AGR2 EIF3A XRCC6 PPT1 XPO4 PFDN2
NUCLEOLIN BAG2 RTRAF KHSRP SH3GL2 EPB41L2 ZW10 RPL14 NOL3 FKBP9 AP2A1 RPS26 ATAD3A IST1 STRN3 DDX5 DHX30 HNF4A IGF2BP1 SUPT5H NDUFS3 EMD PPP1CA SRM BZW2
EIF4A1 EIF2S1 SNRNP70 CD9 COMMD5 SKP1 MCM5 GSTK1 RPL13 NUDT21 NDUFA2 HNRNPD PSMD13 SPTAN1 ITGAV ARHGDIB CLIC5 TTC9C TOP1 CLIC2 COASY HK2 NOP58 PAFAH1B3 TP53BP1
RPL6 PSMG1 FAU SF3A3 RAE1 CD46 MACROH2A1 VASP SLC2A3 ACLY TLN1 CAMK2G CD2AP EPCAM VAPA MATR3 PSMA3 HSPA5 IPO5 ABCF1 MCC RAB11B CLTC RPL36 DECR1
S100A7 SEC31A RPS15 FUBP3 ITGB1 SRSF3 MRPL19 ZMYM3 COPB1 XPO7 PSMA5 ESYT2 RBBP4 IQGAP1 RPS14 GMPS PTPN11 KRT5 CELF2 PPP2R1B FCHO2 H3-4 QARS SRSF1 YWHAB
RSL1D1 PSMA1 PAICS PDAP1 RTCB HNRNPH3 APEX1 KRT1 RALY RPS11 AP1B1 SNRNP200 CD44 DRG1 PPP2CA ILF3 EIF5 ARF1 CLNS1A FNTA SNX3 TRAF3IP3 DYNC1LI2 RPS18 SF3B3
ITGA2 H2BC11 IMMT CAPRIN1 ACO2 ANKHD1 DDX17 KRT10 SMCHD1 CSNK1A1L SNRPE RABGEF1 PSMA6 TUBB SYK TGM2 HNRNPA3 RPL17 NDUFS1 AP2A2 ESYT1 RPL23 MEMO1 RPN1 AKT1
PUM1 PHGDH CTSD DDX47 CAP1 MASTL RPL18A MRPS23 PLEC SNAP23 RNH1 PRDX1 SLC2A14 IDI1 U2AF1 HIP1 KIF2C EPRS1 UBE2O VIM SPTBN1 GSTO1 ITGB5 STX4 THOC2
G3BP1 SLIRP MPP1 DSTN RDX BMP2K LMNA RIGI SNU13 RAB6A ACTR3 KRIT1 AIMP2 DEFA1 HNRNPH2 CORO1C UBR7 DDOST AHNAK SART3 DHX15 PPP2R2A EIF3D ITGA6 UBAP2L
FUBP1 GLRX3 RPS23 PI4KA PRDX6 TKT PSMD3 SRSF9 NUDC VPS28 ATP5F1C DHX16 HSPA8 EIF3B PFN1 PRKCB SEPTIN11 NDUFA9 GART RBM14 PIN1 MRPS28 PDCD6 ACSM3 SCRIB
UCK2 ACTR2 RPS13 RPS3A HMGB2 EEF1D MPO TNPO1 RANBP1 SNRPD3 HNRNPU DCPS SLC25A5 PSMD12 EIF3C CTTNBP2NL NUP188 AP2B1 RPL31 UBR4 POLR2C TRAPPC3 ECPAS PRRC2C VDAC1
TAGLN2 EPN1 EEF1B2 TCERG1 ACTB DYNC1H1 IMPDH2 RCOR3 RPL27A FERMT3 PA2G4 PHACTR4 PABPC4 APOBEC3C GPA33 GLUD1 LSM3 YES1 C1QBP UTP18 CIZ1 MTREX CCT6B RPS15A KRT16
LYPLA2 RPL13A PDIA6 ITGB4 PSMB3 GRB2 MAPK3 CNOT1 SSB UBXN1 SNRPF TOMM70 CD63 HBZ RPL10 MRPS34 EIF5B RPA1 PICALM IGF2BP3 CASP10 SRSF6 MSN CAPZB CSNK2A1
RPS28 SNAP29 TUBB6 ADD1 NEK9 TPR RPL30 NDUFV2 MCAM RPL15 PSMG2 FBXO38 MTHFD1 CSK SELENBP1 STK25 FLOT1 RPS6 GPHN EHD4 ANP32B LONP1 ANXA11 EIF4A3 MYL6
QKI DYNLL1 CSNK2B SNX1 PDCD5 TLK2 FLNC DNM2 DDX18 RBM12 DYNC2I1 RPL24 HNRNPF ANXA1 RPS7 RPA2 RPL22 PPP5C MCM6 RRAS AMBRA1 ACAT1 PHB1 IGF2BP2 PYCR2
MARS1 SEC61B ALDH18A1 PROSER2 VSNL1 COL4A5 SARS1 TUBB4B ERP44 HMGA1 EHD1 EEF1E1 ILF2 NUDCD1

Gene list: PDCD10
programmed cell death 10. This gene encodes an evolutionarily conserved protein associated with cell apoptosis. The protein interacts with the serine/threonine protein kinase MST4 to modulate the extracellular signal-regulated kinase (ERK) pathway. It also interacts with and is phosphoryated by serine/threonine kinase 25, and is thought to function in a signaling pathway essential for vascular developent. Mutations in this gene are one cause of cerebral cavernous malformations, which are vascular malformations that cause seizures and cerebral hemorrhages. Multiple alternatively spliced variants, encoding the same protein, have been identified. [provided by RefSeq, Jul 2008] (NCBI Entrez Gene Database, 11235)
Link: http://www.ncbi.nlm.nih.gov/gene/11235
